microRNA set: Slc25a16
Species: Mus musculus
Database: miEAA, miRTarBase mature

microRNAs (5):
mmu-miR-3062-5p mmu-miR-669h-3p mmu-miR-140-5p mmu-miR-669k-3p mmu-miR-697
